Set: cellulitis
Species: Homo sapiens
Database: Harmonizome dataset HPO Gene-Disease Associations
Link: http://compbio.charite.de/hpoweb/showterm?id=HP:0100658
Set type: phenotype
Association: gene-phenotype associations by mapping disease genes to disease phenotypes
Measurement: association by data aggregation

Genes (24):
AGGF1, BLNK, BTK, CD79A, CD79B, COL1A1, CYBA, CYBB, GATA2, GJC2, IGHM, IGLL1, KIF11, LMNA, LRRC8A, NCF1, NCF2, PIK3CD, PIK3R1, PLCG2, SHANK3, STAT3, TCF3, TNFRSF1A
